microRNA set: response to reactive oxygen species (GO:0000302)
Species: Mus musculus
Database: miEAA, GO Annotations indirect mature

microRNAs (76):
mmu-miR-1192 mmu-miR-5113 mmu-miR-5101 mmu-miR-3085-3p mmu-miR-362-5p mmu-miR-150-5p mmu-miR-10a-5p mmu-miR-297b-3p mmu-miR-10b-5p mmu-miR-546 mmu-miR-759 mmu-miR-466a-3p mmu-miR-31-5p mmu-miR-107-3p mmu-miR-324-3p mmu-miR-199a-5p mmu-miR-669m-3p mmu-miR-483-5p mmu-miR-3110-5p mmu-miR-339-5p mmu-miR-3059-5p mmu-miR-3082-5p mmu-miR-106a-5p mmu-miR-301b-3p mmu-miR-3089-5p
mmu-miR-19b-3p mmu-miR-668-3p mmu-miR-3065-5p mmu-miR-302a-3p mmu-miR-105 mmu-miR-3086-3p mmu-miR-669f-3p mmu-miR-1981-5p mmu-miR-101a-3p mmu-miR-1896 mmu-miR-713 mmu-miR-709 mmu-miR-1195 mmu-miR-129-5p mmu-miR-294-3p mmu-miR-741-3p mmu-miR-210-3p mmu-let-7b-5p mmu-miR-495-3p mmu-miR-1971 mmu-miR-302d-3p mmu-miR-17-3p mmu-miR-665-3p mmu-miR-466i-3p mmu-miR-466n-3p
mmu-miR-3102-3p mmu-miR-291a-3p mmu-miR-139-5p mmu-miR-706 mmu-miR-144-3p mmu-miR-467g mmu-miR-5127 mmu-miR-181a-5p mmu-miR-338-3p mmu-miR-1955-5p mmu-miR-466e-3p mmu-miR-466d-3p mmu-miR-3090-3p mmu-miR-20b-5p mmu-miR-21a-5p mmu-miR-101b-3p mmu-miR-34b-5p mmu-miR-3064-5p mmu-miR-9-5p mmu-miR-295-3p mmu-miR-129-2-3p mmu-miR-302b-3p mmu-miR-298-5p mmu-miR-223-3p mmu-miR-129-1-3p
mmu-miR-5125
